# synapse assembly

Organism: Macaca mulatta
Source: Gene Ontology annotations
Aspect: biological process
Evidence codes: IBA biological aspect of ancestor; IEA electronic annotation; ISS sequence or structural similarity

The aggregation, arrangement and bonding together of a set of components to form a synapse. This process ends when the synapse is mature (functional).

Genes annotated directly (4):
- NLGN3 (neuroligin 3): involved in, ISS
- NLGN4X (neuroligin 4 X-linked): involved in, IEA; ISS
- PLXND1 (plexin D1): involved in, IBA; IEA
- ZDHHC2 (zinc finger DHHC-type palmitoyltransferase 2): involved in, IBA; IEA

Genes annotated directly: involved in, IBA (14):
- PLXNA4 (plexin A4)
- SDK1 (sidekick cell adhesion molecule 1)
- ADGRF1 (adhesion G protein-coupled receptor F1)
- ADGRL3 (adhesion G protein-coupled receptor L3)
- PLXNB1 (plexin B1)
- CDH1 (cadherin 1)
- PLXNB2 (plexin B2)
- PLXNA1 (plexin A1)
- VSIG10 (V-set and immunoglobulin domain containing 10)
- PLXNA3 (plexin A3)
- KIRREL3 (kirre like nephrin family adhesion molecule 3)
- PLXNC1 (plexin C1)
- CDH2 (cadherin 2)
- PLXNA2 (plexin A2)

Genes annotated directly: involved in, IEA (8):
FLRT3, DAG1, NLGN1, EGFLAM, SDK2, SHANK3, BDNF, ERBB4

Further genes annotated to more specific terms (42):
NRXN2, SRGAP2, GABRA5, GABRG3, GABRG2, GABRE, LRRC4, DVL1, ZDHHC12, GABRG1, BSN, GABRA4, HAPLN4, GABRA1, PTPRD, GABRA6, CADM1, NPAS4, CSMD2, NRXN3, C1QL2, CRK, CBLN4, FBXO45, PCLO,
LGI2, NRXN1, LRP4, GABRB3, CLSTN2, C1QL3, NLGN2, NLGN4Y, EFHC2, NTNG2, GRID2, GABRA2, CNTN5, GABRA3, RELN, PCDH17, GABRB2

Identifier: GO:0007416
Synonyms: synapse biogenesis; synaptogenesis
Parent terms: is a cell junction assembly; is a synapse organization; part of nervous system development
Child terms with annotated genes: synaptic assembly at neuromuscular junction (3); synapse assembly involved in innervation (1); presynapse assembly (13); postsynapse assembly (16); excitatory synapse assembly (15); inhibitory synapse assembly (21)
